# PMC5987482-12864 2018 4810 MOESM6 ESM.xlsx-Risk Up Down-Unnamed 1

Organism: Homo sapiens
Source: Enrichr library Rummagene signatures
Set type: gene sets mined from supplementary tables of open-access papers
Resource: https://rummagene.com/

Labelled up (320):
IL11RA, RHBDL3, DENND4C, ANKRD24, MEI1, MAPK8IP1, GOLGA2, ID4, ACP7, PTPN13, LPIN1, SLC25A24, ZNF395, SORBS1, PRRC2B, RAP1GAP, RAB40AL, PLEKHA3, CEP55, MELTF, TPST1, ZNF726, STXBP1, DOP1A, RXYLT1,
RASSF7, UNC93B1, PDPK1, CNTRL, RAB43, ZDHHC12, HLCS, HBQ1, BOD1L1, CKLF, TBL1XR1, IFNGR2, PALM2AKAP2, TUSC3, RAB27B, BAIAP3, ZNF608, RIGI, HSF2BP, ZNF667, TIMP2, SMTNL2, INPP5J, TGFBR1, SDR16C5,
IGF2R, TDRD7, SHE, ETNK1, NR2F2, EBF4, AFF2, CCDC122, LAMB2, KRT6A, CCDC15, DRC12, KRT6B, EMCN, HIGD2A, AHI1, ZMYND11, PRSS12, TBXAS1, SFRP1, SRGAP2, FBXL20, ZNF506, NUTM2E, SCEL,
MIB2, SEC24B, LRCH3, DPYSL2, RPS6KA1, NUTM2A, PRUNE2, LONRF2, GMIP, GBGT1, KHDC1, KRT15, HIGD2B, CARD9, ACD, DAPK1, NT5M, SEC16A, FBLN5, SLC2A10, DPY19L1, RBM43, RAB14, ZNF490, PTBP3,
PLAAT1, NAA35, LTK, RBM24, SMCHD1, PRKACB, ZNF25, FADS1, AMOT, CMTM6, NUP210, RTL4, SRL, CCDC178, TRAF4, RRAS, DNER, BICD2, CABYR, ZNF708, KLF15, USP20, SPATA6L, HOXD3, ASPM,
CXADR, KIRREL1, EML3, SVBP, TUSC1, PCDHA7, ZNF711, MIDN, HGSNAT, ZNF679, RFK, PSIP1, ZFYVE27, SUSD1, PIP5K1C, PLXNA3, CLCN5, TXNRD3, SETX, PCDHA9, SYCE3, SLC26A11, NR4A3, SLC24A1, SACK1B,
RAB40B, REV1, GOLM1, RPS6KA5, GOLT1A, GPC3, LPL, ARHGAP35, IFT81, SLC49A4, ZNF595, SYDE1, PRR7, PHF2, CARD19, FAM120A, KLHL9, SPIRE2, MMP24, UFSP1, ZNF732, GCNT1, EHD2, KBTBD2, KRT6C,
ADAMTS1, EPHA4, RAB40A, FAT3, GFI1, GNPTAB, SCARA3, CD109, KDSR, MKX, ZNF90, MMAB, TTC39B, EFNB3, GPC1, COBLL1, GEN1, ZNF512B, FN1, TERF2, EDEM3, PNKD, TMBIM1, FOCAD, IKBKB,
NECTIN2, ZBTB8B, RBPMS2, FGD1, BRINP2, NEK6, SERP2, REEP3, IRF2BP2, ABI2, PGAP4, PXDN, ZFAND5, ZNF728, BRD3, BOLA2B, BCL11A, AP1AR, TAB2, CGA, UBE2R2, TMEM8B, NPAT, ANKRD37, ALG2,
GIT2, PPP6R1, MMD, ARPC5L, SYTL5, IRS4, DSC2, FOXB1, PI4K2B, ENTPD7, CDK3, NR2C2, MEIOC, MIA3, RCN2, AGGF1, APOD, TMEM129, NUTM2D, SLC16A13, DSE, PDPK2P, CNPY3, BEND2, HACD1,
ECEL1, GAS7, PUM2, GPRASP1, OVOL2, GPR37, PABIR1, PIPOX, ZNF486, SYCP2, IL15, BOLA2, PPP1R26, SPAG6, PROSER3, INTS6L, ZNF718, GPR137B, PCED1A, AP4E1, MARCHF5, NUTM2B, BAG4, ZMYM1, ADAMTS5,
ZNF735, CYP2C18, AGFG2, TLE4, SAMD8, SPIN1, RBM6, ZNF716, ERP44, TWSG1, ERCC6L2, STX11, ITGAV, JAK3, SLC66A2, COL4A4, ZNF117, SKIL, LGR5, SLC71A2, PCDH19, ZNF722, HPCAL1, ELP1, EIF4E3,
TMEM260, INSIG1, ADAP2, CARD6, FKBP15, HTRA1, TLN1, KHDC1L, LIFR, NUTM2G, MYO5C, NPC1, TRIM34, CPD, LGALS3, NUDT22, E2F7, NUTM2F, RGL2, PPP3CB

Study: PMC5987482
